Phenotype: increased circulating pituitary hormone level
Species: Mus musculus
Database: Mouse Genome Informatics, Mammalian Phenotype annotations of single-gene genotypes
Description: greater than expected concentration of any of the pituitary hormones in the blood
Identifier: MP:0005117
Parent terms: is a increased pituitary hormone level; is a abnormal circulating pituitary hormone level; is a increased circulating hormone level
Child terms with annotated genes: increased circulating adrenocorticotropin level (13); increased circulating follicle stimulating hormone level (43); increased circulating luteinizing hormone level (36); increased circulating thyroid-stimulating hormone level (17); increased circulating growth hormone level (15); increased circulating prolactin level (8)

Genes whose perturbation gives this phenotype (3):
- Ar (androgen receptor): Ar<tm1Reb>/Y PMID:14701682
- Cpe (carboxypeptidase E): Cpe<fat>/Cpe<fat> PMID:9019408
- Drd2 (dopamine receptor D2): Drd2<tm1Ebo>/Drd2<tm1Ebo> PMID:9717839

Further genes annotated to more specific terms (102):
- 4931414P19Rik (RIKEN cDNA 4931414P19 gene)
- Adra1b (adrenergic receptor, alpha 1b)
- Adrm1 (adhesion regulating molecule 1 26S proteasome ubiquitin receptor)
- Afp (alpha fetoprotein)
- Agpat1 (1-acylglycerol-3-phosphate O-acyltransferase 1)
- Agtr2 (angiotensin II receptor, type 2)
- Bcl2l2 (BCL2-like 2)
- Bmyc (brain expressed myelocytomatosis oncogene)
- Cdkn2d (cyclin dependent kinase inhibitor 2D)
- Chst8 (carbohydrate sulfotransferase 8)
- Cnr1 (cannabinoid receptor 1)
- Cort (cortistatin)
- Cpeb3 (cytoplasmic polyadenylation element binding protein 3)
- Csnk1g2 (casein kinase 1, gamma 2)
- Cyp11a1 (cytochrome P450, family 11, subfamily a, polypeptide 1)
- Cyp11b1 (cytochrome P450, family 11, subfamily b, polypeptide 1)
- Cyp19a1 (cytochrome P450, family 19, subfamily a, polypeptide 1)
- Dhh (desert hedgehog)
- Dio2 (deiodinase, iodothyronine, type II)
- Dio3 (deiodinase, iodothyronine type III)
- Duox2 (dual oxidase 2)
- Esr1 (estrogen receptor 1 (alpha))
- Esr2 (estrogen receptor 2 (beta))
- Faap100 (Fanconi anemia core complex associated protein 100)
- Fancf (Fanconi anemia, complementation group F)
- Fancl (Fanconi anemia, complementation group L)
- Fgf21 (fibroblast growth factor 21)
- Foxa1 (forkhead box A1)
- Foxe1 (forkhead box E1)
- Foxo3 (forkhead box O3)
- Fshb (follicle stimulating hormone beta)
- Fshr (follicle stimulating hormone receptor)
- Gabbr1 (gamma-aminobutyric acid type B receptor subunit 1)
- Gdf9 (growth differentiation factor 9)
- Ggt1 (gamma-glutamyltransferase 1)
- Ghr (growth hormone receptor)
- Gnrh1 (gonadotropin releasing hormone 1)
- Gpr3 (G-protein coupled receptor 3)
- Grid2 (glutamate receptor, ionotropic, delta 2)
- Hnf1a (HNF1 homeobox A)
- Hoxa5 (homeobox A5)
- Hsd17b3 (hydroxysteroid (17-beta) dehydrogenase 3)
- Htr2c (5-hydroxytryptamine (serotonin) receptor 2C)
- Igf1 (insulin-like growth factor 1)
- Inha (inhibin alpha)
- Inhba (inhibin beta-A)
- Inhbb (inhibin beta-B)
- Kit (Kit proto-oncogene receptor tyrosine kinase)
- Lama2 (laminin, alpha 2)
- Lhcgr (luteinizing hormone/choriogonadotropin receptor)
- Lhx9 (LIM homeobox protein 9)
- Lmna (lamin A)
- Mc2r (melanocortin 2 receptor)
- Mex3c (mex3 RNA binding family member C)
- Mir505 (microRNA 505)
- Mkrn3 (makorin, ring finger protein, 3)
- Mrc1 (mannose receptor, C type 1)
- Ncoa1 (nuclear receptor coactivator 1)
- Nkx2-1 (NK2 homeobox 1)
- Nos1 (nitric oxide synthase 1, neuronal)
- Nos2 (nitric oxide synthase 2, inducible)
- Npc1 (NPC intracellular cholesterol transporter 1)
- Npffr1 (neuropeptide FF receptor 1)
- Nr3c1 (nuclear receptor subfamily 3, group C, member 1)
- Ntrk2 (neurotrophic tyrosine kinase, receptor, type 2)
- Olfm1 (olfactomedin 1)
- Pax8 (paired box 8)
- Pcyt1b (phosphate cytidylyltransferase 1, choline, beta isoform)
- Pgr (progesterone receptor)
- Pik3cb (phosphatidylinositol-4,5-bisphosphate 3-kinase catalytic subunit beta)
- Plk4 (polo like kinase 4)
- Prl3c1 (prolactin family 3, subfamily c, member 1)
- Prlr (prolactin receptor)
- Psen1 (presenilin 1)
- Ptdss2 (phosphatidylserine synthase 2)
- Ptgs2 (prostaglandin-endoperoxide synthase 2)
- repro19
- Six5 (sine oculis-related homeobox 5)
- Slc26a7 (solute carrier family 26, member 7)
- Slc30a10 (solute carrier family 30, member 10)
- Slc5a5 (solute carrier family 5 (sodium iodide symporter), member 5)
- Sst (somatostatin)
- Sstr2 (somatostatin receptor 2)
- Stat5b (signal transducer and activator of transcription 5B)
- Taf4b (TATA-box binding protein associated factor 4b)
- Tg (thyroglobulin)
- Tgfbr3l (transforming growth factor, beta receptor III-like)
- Thra (thyroid hormone receptor alpha)
- Thrb (thyroid hormone receptor beta)
- Tlr2 (toll-like receptor 2)
- Tmco1 (transmembrane and coiled-coil domains 1)
- Tpo (thyroid peroxidase)
- Trim37 (tripartite motif-containing 37)
- Tsc22d3 (TSC22 domain family, member 3)
- Tshr (thyroid stimulating hormone receptor)
- Ucn2 (urocortin 2)
- Usp26 (ubiquitin specific peptidase 26)
- Utp14b (UTP14B small subunit processome component)
- Vdr (vitamin D (1,25-dihydroxyvitamin D3) receptor)
- Xpa (xeroderma pigmentosum, complementation group A)
- Zglp1 (zinc finger, GATA-like protein 1)
- Zmpste24 (zinc metallopeptidase, STE24)
